# Depressed bipolar I disorder

Organism: Homo sapiens
Source: DisGeNET, all sources
Class: Mental or Behavioral Dysfunction

Score 0.1 to 0.3 (37):
ANK3 ATP2A2 CACNA1C NCAN ITIH4 KCNG1 FADS1 RPS6KA2 STK4 MAD1L1 CACNA2D2 FADS2 MAPK8IP1 MRPL33 BABAM2 SLC25A17 MYO16 ASTN2 SYNE1 AK5 CNNM3 KDM3B ANKHD1 ZSCAN2 PACS1
FSTL5 ANKS1B PARP10 MACROD2 PRSS36 WDR49 ANKRD23 CADM2 LINC02694 ANKHD1-EIF4EBP3 LINC01221 LINC01748

UMLS: C0236773
